Organism: Mus musculus
Source: miEAA, miRTarBase mature

microRNAs (3):
mmu-let-7b-5p mmu-miR-181a-5p mmu-miR-340-5p

microRNA set: Crk
